Organism: Danio rerio
Source: Gene Ontology annotations
Aspect: biological process
Evidence codes: IBA biological aspect of ancestor

Genes annotated directly: involved in, IBA (4):
bcs1l, si:dkey-82o10.4, cox18, oxa1l

GO term: protein insertion into mitochondrial inner membrane from matrix
The process in which a protein is incorporated into the mitochondrial inner membrane from the matrix side. This includes membrane insertion of newly synthesized mitochondrially-encoded proteins, and insertion of nuclear-encoded proteins after their import into the mitochondrial matrix.
Identifier: GO:0032979
Synonyms: insertion of proteins into the mitochondrial membrane from the inner side; protein insertion into mitochondrial inner membrane from matrix side; protein insertion into mitochondrial membrane from inner side
Parent terms: is a inner mitochondrial membrane organization; is a protein insertion into mitochondrial membrane
